# PC3

Organism: Homo sapiens
Source: Harmonizome dataset DepMap CRISPR Gene Dependency
Set type: cell line
Association: gene-cell line associations by sensitivity of cell line to gene knockdown
Measurement: relative cell proliferation

Prostate Adenocarcinoma cell line (Cancer Dependency Map)

Genes (937):
CDKL2 KLRG2 TLL1 UGT3A1 SLC38A6 B2M BBX FLT1 BBOX1 NYX TCIM KIF26B CNTN6 TRMO NANOS1 POGLUT2 SHISA3 CXorf38 PLIN5 APP CCN5 VSIG10 TNFRSF21 ANKRD34A TULP1
SELENOM ADGRF4 SPATA20 CD320 CCDC15 PCDH11X ZNRF4 EMILIN3 TMTC2 FIBP C12orf71 BEST2 SYDE2 UBE4A DNAJA4 ADAM30 FOXD2 METTL13 OR5M3 RINL OXTR HSBP1L1 TMPRSS11A ST8SIA6 ZNF75D
FCER2 CCDC146 MCEE CD302 SAAL1 TAS2R50 TMEM117 MAN1A1 AVPI1 AP1S3 VAV3 KALRN SMYD5 TOP3B TCL1A ARFGEF1 ARHGAP4 OR1E1 ADAD2 ST7 SLC47A2 LRRTM3 GDA SRSF12 ZXDB
ETAA1 ABHD13 NKIRAS1 ZMYND12 IDI2 FFAR4 CD163 ADAMTS16 INO80E LARGE1 MAPK13 MARK1 STARD4 LAMA2 SAMHD1 SRMS SETD6 CHRM3 REM2 MDGA2 SH2D3A FNDC11 OR51E1 NT5C NKX2-8
AFF3 GREM2 KCNV1 HOXD10 SYCE1L FAM47A HPN PACRGL SLC15A4 ALKBH3 DBNL C10orf67 RAP2A MOV10L1 NDEL1 ZNF671 TNR MKX DPYSL5 DCP1B ABHD2 TIFA ST8SIA3 TDRD6 ATL1
GRIN2A ACTA1 EPB41L1 CASK RASL12 TNK1 SIAE ADORA2A NECAB1 ADM2 TTC22 ANKRD13C CEP126 TMOD4 BMAL2 ZNF540 OR2W3 AKR1A1 CACNA1I H1-3 VIPR2 CSN2 GDNF GPR87 SVOPL
ASCL5 CYP26A1 TFAP2D NACC1 DCAF8L2 C8orf82 ZNF485 RNF151 CRAT PPL ZNF181 DLG1 SPMAP2L CEBPD TRPM6 WDR5B PTGES ADAMTS10 ZNF621 CRIM1 ASB15 NMS CLEC4F OR5M8 SEC14L3
TANGO2 VCAM1 INSIG1 SERINC1 HSPA4L H4C3 DDO DOP1B PTGFRN MEOX2 TAS2R19 VWF SLC17A5 PTGR3 SIK1 KRTCAP3 CLCA2 PSMA8 TECRL BCO2 KDM3A GH1 TNRC18 FEM1C ZNF527
MARCHF10 TMEM212 TCF21 EPS8L3 ZNF695 MYF6 DCLK1 DPYSL2 MBNL3 TRANK1 KIF21B TCL1B EML6 FAM13C CDX4 HOXA9 P2RX2 SMIM29 PLXNB1 IFT70A HEXB PABPN1L RBMS2 SERPINB1 DRC5
FAM169A NYAP2 SPINT3 UBAP2 DENND4B CHN1 TANC1 EDC3 ABRACL SRGAP3 ENTREP2 GADD45A DKK4 ATXN1L DKK1 PNOC KCTD18 C11orf65 EPB41L4A PATE3 MPHOSPH9 ME1 TRIM72 GAS2 HOXB13
NFKBID C6orf141 COL9A2 LRRC1 SAC3D1 CLSTN2 CNNM3 TRIM58 OR4C3 OR2V1 OR2D3 PRSS8 WNT1 B3GALT5 OPRK1 KCTD13 CATSPERD SAMD13 PATE4 SEC23IP ADAM8 NOTO SLC5A12 ZNF507 LPO
LIN7C AIMP2 KLC4 SLC16A11 KL PCDH10 LRMDA CYSTM1 MAST1 GAPT PBX1 SLC15A2 FAT2 SNX21 OTUD6A UNC5B FNBP1L FBXL8 MXI1 RAG2 ZNF107 HUNK MAS1 RSPO2 ABCB5
C20orf144 BCL9 WDSUB1 VSTM5 RFX8 GABRG2 SEC24A MCF2 FAM135B KCNMA1 FGF10 CROCC OR2C3 ERICH1 FOXA2 SYCE2 SNORC PPP1R16A ZPBP2 HACD3 CORO6 TST NDUFA7 TDRD3 FBXO40
REG4 GAS7 UNC5C IPO8 SCAF11 OLFML1 PLPP7 SULT1E1 SRR SGPP2 PDE4C DLEC1 MIGA1 CBLN2 PODNL1 TPTE2 CAPSL FOXA1 IGFBP3 OR52J3 TMED1 SLC20A2 ZNF177 LETM2 DOCK3
FAM76B MTMR2 ADCY10 OVOL1 PRR14 TMTC1 NOL3 TAAR1 CD200R1 OSBP2 ANKRD40 MYOT CYLC2 THRSP AKAP19 PROM1 CADPS LRP1B MYBPHL TOPORS MLH1 MYO1B MAPK15 FAM162A DUSP16
WDR83OS GARIN1B SLC16A4 ADAD1 CNGB3 SLC24A5 SCAI KRTAP19-5 TTLL7 FGF1 KCNH5 MANSC4 UPB1 GRIK3 IGFN1 RNF217 ROR1 TRIM6 PRLR ATRAID CD2AP MTHFD2 CELF1 PGM2 MIF
DUSP8 GPR173 ZSCAN31 GTF2A1L PLSCR1 STRN4 MORN3 MX1 SCFD2 KCNIP2 CEP290 DOCK10 CLDN7 CA10 HDIP1 LCE1D HERPUD2 ECI1 GABBR2 IYD DECR1 NGLY1 PDE3A MYOF CAPS2
ST6GALNAC3 RAB5B GPA33 SPACA9 NXPE3 CREG1 UBD ZC2HC1B PTGER3 MMUT ZNF358 WDFY4 ZNF383 PLAC9 TCTN2 ZNF562 BCAN EFS ANKMY1 DIPK1A NOX1 MNS1 ZNF687 PATJ SLC16A9
TBX3 AP1G2 LRRC7 TTBK1 KLHL26 CPXM2 ABHD10 OR51T1 PMCH PHGDH GHRHR GID4 MID2 GPLD1 LPCAT4 DHRS13 TMEM65 SLC39A12 TLE3 MPC2 LDLRAD1 P3H1 OPN5 GMPR2 VWA7
P3H2 ABCC10 ZNF202 ZNF416 SCN8A AXIN2 HSF5 LRRC17 CCDC13 HEPACAM RAB3D MOB2 EFNA1 TNS2 SERPIND1 ATP5MK RUNX2 OPRM1 NIPA2 FGFBP3 THUMPD2 VSIG10L MMP24 BCAS3 FBN3
GHR LCMT2 IFT57 FBXW12 SFRP1 SLC44A2 RAD50 COL17A1 TRPV3 CELSR3 GCSAML AP3M1 COCH CLDN2 APOC4 SSPN OSBPL6 VSIG8 OR51B5 FBXO6 SLC24A4 DAZL TMEM254 SPHKAP SPEG
NUDT3 TJP2 PTMS KRT74 FAM171B SNTB2 KRTAP12-3 OSCAR RESF1 PTPRT NR2F6 SH2D4B TRAF7 LIF SLC44A3 DLX1 SYN3 KCNK12 CLCA4 ST18 ALB ZNF414 STX10 SLC47A1 RFPL1
HOXB5 ATP7B SELENOW TTC17 RHOF ZXDA REEP2 SRC CARD9 FLG2 PPM1J PDE2A NEMF EPHB6 GRK3 SIGMAR1 APOH TMEM59 ADGRG3 SLC44A1 ANXA11 SLC8B1 CBX6 PNPLA6 LMBR1
NAT1 SLC8A1 OTOR LRRC10B BSPH1 RUNDC3B KCNK15 ABCF3 TXNDC15 PPP1R17 BLOC1S4 SLC3A1 MAP6 TRIM9 DHRS2 PROSER2 STK36 RFWD3 HADH GABRA6 B9D2 BARX1 LRRC4 MYO5A TMEM205
KDR TIAM1 ACBD3 ALDH16A1 HYAL4 NAGS PLCE1 USP28 NKX2-4 APCS PTK6 XPA STRN3 MAS1L SPAG16 HTR2A PPP2R2B ZSWIM7 DIPK2B RILPL1 CLK1 TMEM186 A2ML1 GRM3 MACROH2A1
RNF169 ARRDC4 MMP7 ALDH8A1 PAX6 TMED7 SETD3 CABCOCO1 CD6 MTFP1 CDC42EP2 GMEB1 ASIC2 MKKS PIR SKAP1 ETV1 TTN TAS1R3 PCDHB6 LTB4R GRXCR1 RRAGB ENTR1 ACOXL
BCL10 CENPF MREG CSTF2T OR5T2 B3GNT9 MUC7 SEC22C AHSP WDR62 APOE RPRML LYVE1 H6PD N4BP2L2 LMF1 RLN3 ITLN1 FAM114A2 CRISP1 ICA1L PRADC1 CDH8 ADRM1 VAX2
TCN2 BMAL1 DIRAS3 PDZD4 ACE QTRT1 VASH2 SNX12 ZSCAN21 EDN1 HSPA6 GPR27 VKORC1 SNPH PLAUR RAPH1 DEFB118 NTPCR MCOLN1 NRCAM SIM2 JRKL ERICH3 CLK2 PKP3
FRMPD2 CCDC122 LYPLA1 GNAT3 SLC26A6 ZBTB8A CCDC24 ZNF93 SPATA45 ZDHHC7 STC2 TTC38 CFAP263 CXorf65 LZTS1 ITPKA CLDN25 CLDN19 RTBDN CXCL16 DLG2 SNAP29 TFF2 SOWAHA SH3BGRL
AGPAT4 FHIT DACT3 GATA4 FAM229A MAGEB17 USP53 ZNF329 DPM3 ABI3BP NFKBIE CST8 COPS9 HOXB3 LOXL3 PCDHGA12 PDGFRA FAM187B NPY SLC18B1 ATP9B ARID5B KMT2A GOLGA8M IRF2BPL
SMIM7 TUBG2 IRF3 ANAPC7 CD1E EFCAB5 CEACAM1 PDPN CPOX IQUB REPIN1 ABHD11 FSHB ATP23 ASPH DDHD1 GRAMD2A DNAJC27 OR14A16 FAM13A PANK1 SYCE1 AMMECR1L LIN9 SPTA1
DNAI3 SEMA3A FAM227B PRELID3A CGRRF1 LIPM DNAH5 KCNK4 AASDH RHOV PRRC2C CAGE1 CD9 SIX1 DNAI1 HOXB6 IFI44L LGALS12 ZDHHC14 RFX1 ZDHHC16 CHID1 CCL24 SGMS2 HTRA1
CXCL14 KIAA1143 GCSH TMEM62 BBS2 TRIM4 SWI5 PLXNA2 TEX14 TBC1D20 AREG STRBP FOXL2NB OR10A7 ASB1 DGKA SPIDR RTL8B GGCX ESRP2 SEC62 DIAPH2 KCTD21 SYNGR2 TMTC4
MORC1 TMEM127 CERK SPTLC3 B4GALT3 PPM1E MICALL2 TAS2R16 C2orf69 CAPN14 CYP11A1 NME5 FANCM TMEM260 ATP9A ZNF782 ANKRD22 OTC PCNX3 CCDC126 TLE2 SP9 GPR17 ZNF804B NEK6
SEMG1 RAB8B ANKRD13A CLDN6 HFE KDELR1 ADO ADGRG5 BCO1 SHB EPPIN ZNF785 HM13 CPT2 ZDHHC15 HGH1 SOX7 ZNF585B TTLL5 TMPO SLC38A2 GORASP1 LYPD1 RNF207 C8orf33
XTBD1 ANXA4 FAM3B LIG1 SBSN SPATA18 CA12 PSPC1 DMBX1 GOLGA6B INHBB JMJD4 AGMO CSPG4 ZFP36L2 SLC6A5 ZNF658 CNTN1 SERPINB13 OR8H3 C1QTNF4 CTSE VAV1 HYI SLCO2B1
TMEM161B TMEM178B SSTR1 RBMXL3 PIK3C2G RAC3 PHYHD1 P2RY14 ARHGEF3 IRGM DEFB132 CFAP36 SPAG9 CBLL2 LUC7L2 SLX4 FAM177B NIM1K MAP3K2 MN1 ARG2 FANCG PPARD CDK13 MLLT6
IGSF10 IL17RC SEL1L2 IQCF1 ANXA8L1 ZNF430 COQ10A KCNAB3 RAB18 GPR137C LRRC3 FAM117A

Link: https://depmap.org/portal/cell_line/ACH-000090
